Organism: Caenorhabditis elegans
Source: WormEnrichr library Phenotypes WormBase 2018
Set type: genes associated with a phenotype

Genes (22):
aak-1, age-1, cct-7, chc-1, daf-2, dhs-28, fasn-1, let-60, let-70, let-711, mccc-1, mdf-1, mdt-15, R12B2.13, R12B2.6, ric-8, sca-1, stc-1, tph-1, unc-31, unc-70, ZK1290.18

Gene list: organism starvation response variant WBPhenotype:0000147
